Bacillus sp. (in: firmicutes): curated Gene Ontology annotations
Source: UniProt-GOA
Evidence codes: EXP inferred from experiment; IDA direct assay; ISS sequence or structural similarity

amylopectin catabolic process (biological process, GO:2000897)
- CDI5 (Cyclomaltodextrinase): involved in, IDA PMID:16536613

pullulan catabolic process (biological process, GO:0051678)
- CDI5: involved in, IDA PMID:9606956

starch catabolic process (biological process, GO:0005983)
- CDI5: involved in, IDA PMID:9606956; involved in, IDA PMID:16536613

D-glucose binding (molecular function, GO:0005536)
- CDI5: enables, ISS

acyl-L-homoserine-lactone lactonohydrolase activity (molecular function, GO:0102007)
- aiiA (N-acyl homoserine lactonase): enables, EXP PMID:11459062; enables, EXP PMID:10716724; enables, EXP PMID:14734559

aspartate ammonia-lyase activity (molecular function, GO:0008797)
- aspB (Aspartate ammonia-lyase): enables, EXP PMID:10712618; enables, EXP PMID:18844200; enables, EXP PMID:10334861

calcium ion binding (molecular function, GO:0005509)
- CDI5: enables, ISS

cyclomaltodextrinase activity (molecular function, GO:0047798)
- CDI5: enables, IDA PMID:10620329; enables, IDA PMID:11923309; enables, IDA PMID:16536613

identical protein binding (molecular function, GO:0042802)
- CDI5: enables, IDA PMID:11923309

neopullulanase activity (molecular function, GO:0031216)
- CDI5: enables, EXP PMID:9606956

protein homodimerization activity (molecular function, GO:0042803)
- CDI5: enables, IDA PMID:11923309
